Organism: Homo sapiens
Source: DisGeNET, curated associations
Class: Disease or Syndrome

Associated genes (7):
- TOR1A (torsin family 1 member A): score 0.37; CTD; 1 papers
- THAP1 (THAP domain containing 1): score 0.31; CTD; 1 papers
- GLRA1 (glycine receptor alpha 1): score 0.30; CTD; 1 papers
- GNAL (G protein subunit alpha L): score 0.30; CTD; 1 papers
- ALDH5A1 (aldehyde dehydrogenase 5 family member A1): score 0.30; CTD; 1 papers
- PRKRA (protein activator of interferon induced protein kinase EIF2AK2): score 0.30; CTD; 1 papers
- KMT2B (lysine methyltransferase 2B): score 0.30; CTD; 0 papers

Disease: Familial Dystonia
UMLS: C0752207
